# alanine transport (GO:0032328)

Organism: Mus musculus
Source: miEAA, GO Annotations indirect mature

microRNAs (43):
mmu-miR-181a-5p mmu-miR-324-3p mmu-miR-466j mmu-miR-9-5p mmu-miR-15a-5p mmu-miR-149-5p mmu-miR-466p-5p mmu-miR-511-3p mmu-miR-1198-5p mmu-miR-362-3p mmu-miR-466i-3p mmu-miR-466d-5p mmu-miR-466a-5p mmu-miR-7b-5p mmu-miR-675-3p mmu-miR-30e-5p mmu-miR-541-5p mmu-miR-466e-5p mmu-miR-466n-5p mmu-miR-466f-3p mmu-miR-466m-5p mmu-miR-329-3p mmu-miR-297b-5p mmu-miR-669h-5p mmu-miR-17-5p
mmu-miR-694 mmu-miR-669m-5p mmu-miR-490-5p mmu-miR-466k mmu-miR-26a-5p mmu-miR-466o-3p mmu-miR-466i-5p mmu-miR-466m-3p mmu-miR-425-5p mmu-miR-466h-5p mmu-miR-297a-5p mmu-miR-466l-5p mmu-miR-19b-3p mmu-miR-297c-5p mmu-miR-377-3p mmu-miR-136-5p mmu-miR-194-5p mmu-miR-1187
